Dmrt1 (doublesex and mab-3 related transcription factor 1)
Mus musculus, TFLink, small- and large-scale evidence

Targets (1492):
1110004F10Rik 1700069L16Rik 1700113H08Rik 2310022A10Rik 2410002F23Rik 3300002I08Rik 4933427D14Rik 5730522E02Rik 8030474K03Rik 9430097D07Rik 9530002B09Rik Aacs Aars2 AB124611 Abca8b Abcc2 Abcc6 Abcd2 Abhd12b Abhd2 Abi3 Ablim1 Acacb Acap1 Acly
Acot11 Acp7 Acsl6 Acsm3 Acss2 Acta2 Actl11 Actl6a Actn4 Actr3 Adam19 Adam32 Adamts9 Adgrg1 Adh4 Adnp Aebp2 Agmo Agpat1 Agpat3 Ahctf1 Aida Aimp1 Ajuba Ak2
Akap1 Akap11 Akap7 Akap8l Akap9 Akirin1 Aldh1a1 Aldh1a3 Ambp Amhr2 Amn1 Anapc13 Anapc5 Ank1 Ank3 Ankfy1 Ankhd1 Ankrd16 Ankrd27 Ankrd28 Ankrd44 Ankrd54 Ankzf1 Ano7 Anp32e
Anxa2 Anxa9 Aopep Aox3 Ap1g2 Ap1s2 Ap2a1 Ap2m1 Ap3m2 Ap5s1 Aph1a Apobec3 Apol7a Appl2 Aqp7 Ar Arf5 Arhgap32 Arhgap45 Arhgef2 Arid1a Arid4a Arl6 Arl6ip5 Arl8a
Arl8b Armc2 Arpc1a Arrdc4 Arsg Asb7 Asb9 Ash2l Atad5 Atf6 Atg2a Atg3 Atg9a Atoh7 Atp11c Atp1b3 Atp4a Atp5f1b Atp5mc3 Atp6ap1 Atp6ap2 Atp6v1b2 Atp6v1g2 Atp6v1h Atp8a1
Atp8b2 Atraid Atxn1 Atxn7 Auh Aunip Axdnd1 B230217C12Rik B3galnt1 B3galnt2 B3glct B430305J03Rik B4galt3 B4gat1 Bach2 Bahcc1 Bahd1 Bbox1 Bbs9 Bcar3 Bcas1 Bcas3 Bcat1 Bcl2l13 Bcl9
Bclaf3 Bend6 Bloc1s4 Blvra Blvrb Bmal1 Bmpr1a Bnip3l Boc Bod1l Bola2 Borcs8 Brca2 Brd2 Brd7 Bricd5 Brsk1 Btbd7 Btf3l4 Btnl10 Bub3 Cacna2d1 Cad Cadm1 Calcrl
Calhm1 Calm1 Calm2 Calm3 Calr4 Camk1d Capn2 Card14 Castor2 Cbfa2t2 Cbln4 Cbx5 Ccdc12 Ccdc170 Ccdc28b Ccdc30 Ccdc34 Ccdc38 Ccdc50 Ccdc51 Ccdc88a Ccm2 Ccnd3 Ccnf Ccng2
Ccnk Ccnl1 Ccsap Cct5 Cct8 Cct8l1 Cd300c Cd86 Cd93 Cdan1 Cdc123 Cdc14a Cdc25a Cdc25c Cdca8 Cdk1 Cdk11b Cdk12 Cdk17 Cdk19 Cdk2 Cdk20 Cdkn2d Cdv3 Cep120
Cep128 Cep19 Cep295nl Cep57l1 Cep70 Cep97 Cfap20 Cfap52 Cfap54 Cflar Cggbp1 Chchd1 Chchd4 Chd2 Chd8 Chdh Chordc1 Chp1 Chst9 Ciapin1 Cic Cimip4 Ciroz Cish Cited1
Cited2 Ciz1 Ckap2l Cks1b Cks2 Clcn2 Cldn20 Clint1 Clip2 Clk1 Clk2 Clrn1 Clspn Cltc Cma1 Cnga1 Cnksr3 Cnot11 Cnot6l Coasy Col18a1 Col1a1 Col24a1 Col28a1 Col4a3
Cops3 Cops5 Coq10a Coq8a Coro1b Coro7 Cox7b2 Coxfa4l2 Cpd Cpeb3 Cpsf1 Cracd Cracr2a Cript Crtc3 Cryzl1 Csf1r Csnk2a1 Csnk2b Cspp1 Csrp1 Cst9 Ct55 Ctdsp1 Ctnnal1
Ctso Cttn Cul4b Cx3cl1 Cyp11a1 Cyp1b1 Cyth2 Cytip Cytl1 D17H6S53E D430041D05Rik Dab1 Dao Dbndd1 Dbr1 Dcaf15 Dcaf8l Dcbld2 Dctn6 Dcun1d1 Ddah1 Ddit4 Ddx19b Ddx39b Ddx52
Dedd Def8 Defb19 Defb45 Dennd11 Derl2 Dffb Dhcr7 Dhx40 Dio1 Dip2b Diras1 Dlat Dlgap1 Dlgap4 Dmrt1 Dmrta1 Dmrtb1 Dmrtc2 Dmxl1 Dnaaf10 Dnah7b Dnai1 Dnaja1 Dnajb11
Dnajc13 Dnajc22 Dnajc25 Dnm3 Dnmt3b Dock11 Dolpp1 Dpf3 Dpysl5 Drc10 Drc11l Drc8 Dst Dthd1 Dusp15 Dusp6 Dync1h1 E130114P18Rik Echs1 Ecpas Eef2 Eif2ak3 Eif2s3x Eif3h Eif4g3
Elavl4 Ell3 Elmo2 Enc1 Eng Eno1 Enpp2 Enpp5 Entrep2 Ep400 Epas1 Epc1 Epc2 Epha7 Ephx4 Epn1 Epo Eppin Erg Eri3 Esam Esd Esrp1 Etd Evi5l
Exoc3l Eya2 Ezh2 Ezr F11r F8 Faf2 Fam107b Fam149a Fam186a Fam199x Fam219a Fam221a Fam72a Fam78b Fam91a1 Fat1 Fbh1 Fbln2 Fbxo16 Fbxo33 Fbxo36 Fbxo40 Fbxo42 Fbxo44
Fbxo46 Fdft1 Fem1c Fer1l5 Ffar2 Fgf9 Filip1l Fis1 Flad1 Fmc1 Fmnl2 Fmr1 Fnbp4 Fndc1 Fndc3a Fndc4 Foxj3 Foxn3 Foxq1 Frg1 Frg2f1 Frmd5 Frmpd1 Fryl Fsip2l
Ftdc1 Fto Fundc2 Fundc2b Fxyd3 Fyn G3bp1 G430095P16Rik Gaa Gabrr2 Gale Galk1 Gamt Gapdh Gapvd1 Gar1 Garin3 Gas2l3 Gas7 Gata4 Gba2 Gbp10 Gbp11 Gbp6 Gbp8
Gbp9 Gca Gckr Get4 Gfod2 Gfra3 Ggnbp2 Ggta1 Gin1 Gja6 Gjc3 Glis3 Glrx2 Glrx5 Gls Gls2 Glt1d1 Glt8d1 Gm10309 Gm10782 Gm11060 Gm11992 Gm12258 Gm14569 Gm16506
Gm20481 Gm21970 Gm43302 Gm4779 Gm525 Gnb2 Gngt2 Golm2 Got1 Gp1bb Gpank1 Gpatch2 Gpatch8 Gpi1 Gpr157 Gpr179 Gpsm1 Gpt2 Gpx5 Gpx7 Grep1 Gripap1 Grwd1 Gsap Gsk3b
Gsta3 Gsta4 Gstcd Gsx2 Gtf2i Gtf3c6 Gtpbp1 Guf1 H1f0 H1f1 H2-DMb1 H2-Oa H2-T24 H2ac11 H2ac13 H2ac15 H2ac18 H2ac21 H2ac22 H2ac23 H2ac4 H2ac6 H2ac7 H2ac8 H2az1
H2bc22 H2bc3 H2bc4 H2bc7 H2bc9 H2bw2 H3c1 H3c2 Hacd2 Haus6 Hbp1 Hcfc1 Hcrtr2 Hdac1 Hdac5 Hdc Hdgfl2 Heatr5a Helb Hesx1 Hhat Hif1a Hip1 Hist1h2ap Hk2
Hmbox1 Hmgcs1 Hmgn5 Hnmt Hnrnpa1 Hnrnpd Hnrnpk Hnrnpl Hoxb4 Hoxd3 Hpn Hs6st1 Hsd11b1 Hsp90b1 Hspb9 Htr2b Hvcn1 Hyou1 Iba57 Ice1 Ide Ifi47 Ift70a1 Igf2bp2 Igf2r
Ighmbp2 Igkv2-137 Il17d Il17rb Il1a Il6st Il9 Immp2l Ing5 Ino80 Inpp5b Insig2 Ints3 Intu Ipo11 Iqank1 Iqgap1 Iqsec2 Irak2 Irf6 Isoc2b Itgb2 Itgb4 Itgb8 Itpk1
Itsn1 Ivd Jmjd1c Jmy Kalrn Kansl1l Kat2a Kat6b Kbtbd2 Kcna6 Kcnab2 Kcnab3 Kcnc4 Kcnk2 Kcnk6 Kcnq1 Kdm2b Kdm5c Kel Khdrbs2 Kif1a Kif21a Kif22 Kifap3 Kin
Klf13 Klf8 Klrb1a Kmt5a Kmt5b Kmt5c Kpna4 Kpnb1 Kptn Krit1 Krt75 Krtap31-1 Krtap31-3 Ktn1 Lalba Lamc2 Larp1b Larp4b Las1l Lasp1 Lats2 Lclat1 Lgals3 Lgals7 Lhx4
Lims1 Lin9 Llgl1 Lmnb1 Lmod1 Lnx1 Lonp2 Lonrf3 Lpcat1 Lpin2 Lpo Lrch3 Lrp10 Lrp2bp Lrrc75a Lrrc8a Lrrc8b Lrrn1 Lsm10 Lsm11 Luzp1 Ly6g6c Lypd4 Macf1 Mad1l1
Maf1 Magea10 Magea13 Magea14 Mageb18 Magec2 Magi1 Man2c1 Map2k3 Map2k6 Map4k4 Map7 Mapk10 Mapkapk3 Mapkbp1 Maskbp3 Mast2 Mast4 Mbd5 Mbnl1 Mbtps2 Mcee Mcf2 Mcm3 Mcm9
Mcu Mcur1 Mdm4 Med1 Med14 Med9 Mei1 Meiosin Meis2 Memo1 Mest Mettl24 Mettl26 Mettl27 Mettl8 Mff Mfge8 Mgat4f Mgat5 Mib2 Micall2 Micu1 Midn Miip Mink1
Mis12 Mknk2 Mlst8 Mmgt2 Mnd1 Mon1b Morf4l1 Morf4l2 Morn1 Mospd1 Mphosph10 Mpp7 Mppe1 Mrc1 Mro Mrpl1 Mrpl21 Mrpl35 Mrpl48 Mrps27 Mrps28 Mrps5 Msantd2 Msh4 Msi2
Msl3 Msmo1 Mt1 Mta3 Mtarc2 Mtch1 Mtf2 Mtmr14 Mtmr3 Mtmr7 Mtrex Mttp Mtus2 Muc4 Mup5 Mxd1 Mxd3 Mxra7 Myb Mybpc1 Mycs Myef2 Myh1 Myh10 Myh13
Myh14 Myl4 Myl9 Mylk3 Mymk Myom3 Myzap N4bp2 Naa20 Nab1 Nab2 Nadk2 Nadsyn1 Nags Natd1 Nav2 Nckap1 Nckap5l Ncoa2 Ndst3 Ndufa1 Ndufb2 Necab1 Nenf Nfatc2ip
Nfe2l1 Nfia Nfkb1 Nfkbia Nfx1 Nherf1 Nhlh1 Niban3 Nipsnap3a Nkapl Nkrf Nlk Nlrc5 Nme7 Noazfp Nol4 Nos1ap Nosip Npc1 Npepps Nphp3 Npr1 Nr1h3 Nr1h5 Nr3c2
Nr4a2 Nrp2 Nsd3 Nsmaf Nsmce4a Nuak2 Nubpl Numb Nup54 Nupr2 Obi1 Odc1 Ogt Oit3 Onecut1 Ophn1 Oplah Orai3 Orc4 Osbpl1a Osm Otub1 P2rx3 P2rx7 P2ry13
P2ry14 Pabpn1 Pacs2 Padi2 Paics Paip2b Pak1ip1 Pak2 Pam Pan2 Paqr3 Parl Parp3 Pasd1 Pax4 Paxip1 Pbdc1 Pbx4 Pcca Pcdhb8 Pcmtd2 Pcnx2 Pde1a Pde4d Pds5b
Pecr Pemt Pex1 Pgap1 Pgd Pgghg Phax Phc2 Phf12 Phf3 Phf8 Phip Phkb Phkg1 Pif1 Piga Pigh Pigo Pigs Pik3c2b Pik3ip1 Pkm Pkn2 Pknox1 Pla2g7
Plac8l1 Plec Plekha6 Plekhg2 Plekhg5 Plekhs1 Plk2 Plppr5 Pls1 Pls3 Plxna3 Plxnb2 Pmel Pml Pnldc1 Podxl2 Pola1 Pold4 Polr2h Polr3g Pop1 Ppat Ppcs Ppfibp2 Ppip5k2
Ppm1b Ppm1m Ppm1n Ppp2r3a Ppp2r5a Ppp3ca Ppp3cb Ppp4r1 Ppt2 Pramel13 Prdm9 Prelid2 Prkab1 Prkaca Prmt9 Prpf40b Prpf4b Prph2 Prpsap1 Prr13 Prrx2 Prtn3 Prxl2a Psip1 Psma3
Psma7 Psmb6 Psme4 Psmf1 Ptcd2 Ptf1a Ptgfr Ptgir Ptgr3 Ptpa Ptpn9 Pttg1ip Pus10 Pwwp2a Pwwp3b Qars1 Qrich1 Rab11b Rab11fip3 Rab11fip4 Rab21 Rab29 Rab35 Rab3a Rab4b
Rab5b Rabac1 Racgap1 Rad17 Rad23a Rad51ap1 Radx Ran Rap2c Rapgef3 Rasal2 Rassf2 Rbm10 Rbm19 Rbm25 Rbm26 Rbm39 Rbm43 Rbm45 Rbm47 Rbms3 Rbpj Rcbtb1 Rcbtb2 Rce1
Rdm1 Rec8 Relt Rev1 Rev3l Rexo2 Rfwd3 Rfxank Rgp1 Rgs16 Rgs22 Rgs9bp Rhbdf2 Rhobtb1 Rhoh Rhox8 Ric1 Rif1 Rigi Rilpl2 Ripk4 Ripor2 Rnaseh2a Rnasel Rnf10
Rnf113a1 Rnf145 Rnf146 Rnf149 Rnf167 Rnf20 Rnf212 Rnf214 Rnf26 Rnf44 Rnf5 Rnf6 Rnf7 Rnpep Rora Ros1 RP23-233O1.1 Rpgrip1 Rpl36a Rpl7a Rpn2 Rps27 Rps4x Rras Rras2
Rrbp1 Rsph14 Rtcb Rubcnl Rufy1 Rufy2 Runx1t1 Rusf1 Ruvbl2 S100z Sack1g Sag Samd4 Samhd1 Samtor Sar1b Sars1 Satb1 Saxo4 Scarb1 Scarb2 Sccpdh Scgn Scmh1 Scrib
Scrn1 Sdhaf3 Selenoi Selplg Sema4a Sema4d Sema6d Sephs1 Septin12 Septin14 Septin3 Septin6 Septin7 Sergef Serhl Serpina5 Serpinb2 Sesn1 Sesn2 Setd3 Setd5 Setx Sfpq Sgcg Sgf29
Sgk1 Sh2d3c Sh3tc2 Sharpin Shb Shbg Shc1 Shisal2b Shroom4 Shtn1 Siah2 Sik2 Sik3 Sinhcaf Sipa1l1 Sipa1l3 Sirt2 Sirt7 Six3 Skap1 Skida1 Slc10a6 Slc11a1 Slc12a8 Slc13a4
Slc16a1 Slc1a5 Slc23a4 Slc25a11 Slc25a12 Slc25a15 Slc25a22 Slc25a23 Slc25a25 Slc25a45 Slc25a5 Slc25a53 Slc27a6 Slc2a12 Slc35a2 Slc35e4 Slc38a3 Slc39a3 Slc39a6 Slc41a3 Slc44a1 Slc4a3 Slc67a1 Slc6a12 Slc6a14
Slc9a2 Slc9a9 Slco1a8 Slco2b1 Slmap Smarcal1 Smc4 Smdt1 Smg8 Smim19 Smim24 Smyd1 Snapc3 Snrpa1 Snx33 Snx7 Sobp Sod3 Sohlh1 Sohlh2 Sorcs2 Sorl1 Sort1 Sox2 Sp2
Spag9 Spart Spata17 Spdl1 Specc1l Speg Spmip2 Spp1 Sppl3 Spryd4 Sptan1 Src Srcap Srf Srgap1 Srgap2 Srgap3 Srpk1 Srpk2 Srr Srrd Srrm3 Srsf1 Ssbp3 Sspn
Ssx2ip St3gal2 St3gal5 St3gal6 St6gal1 Stag2 Stau1 Stim2 Stimate Stk11 Stk4 Ston1 Stpg2 Stra6 Stra8 Stt3a Stt3b Stx16 Stx1a Stx5a Suco Sulf1 Sult1a1 Supt5 Supt6
Syn3 Syncrip Syne2 Sys1 Syt7 Szt2 Taar4 Taf7 Taf7l Tanc1 Tapbp Tardbp Tbc1d10a Tbc1d10b Tbc1d14 Tbc1d25 Tbccd1 Tbck Tbx19 Tbx20 Tbx22 Tbx3 Tcaim Tceanc Tcerg1
Tcf3 Tcf4 Tcim Tctn1 Tdp2 Tecpr1 Tekt2 Terf1 Tet2 Tex10 Tex13c2 Tex19.2 Tfdp2 Tfe3 Tfec Tff1 Tgm2 Tgtp1 Tgtp2 Thap12 Thra Thumpd3 Tia1 Timm10 Timp3
Tjp1 Tkt Tle1 Tle3 Tle4 Tln1 Tlr3 Tma7 Tmbim6 Tmbim7 Tmc7 Tmed9 Tmem114 Tmem120a Tmem147 Tmem156 Tmem161b Tmem169 Tmem231 Tmem43 Tmem63c Tmem70 Tmod1 Tmpo Tmprss5
Tnfaip3 Tnfaip6 Tnfsf10 Tnfsf13 Tnik Tnpo2 Tns1 Top1 Tor1aip1 Tpcn1 Tpi1 Tpx2 Traj2 Traj23 Traj3 Trak1 Trdj1 Trgv5 Trim2 Trim55 Trim67 Trim80 Trip12 Tro Trp53bp1
Trp73 Trpc4ap Trpc5os Trpm7 Trpv5 Trrap Tsc1 Tsc22d3 Tsfm Tspan5 Tspan9 Tspoap1 Tspyl1 Tspyl5 Tsr1 Tstd2 Ttc32 Ttc41 Ttc6 Ttf1 Ttll12 Tuba1b Tubb5 Tulp2 Twf1
Txndc11 Txnrd1 Tyro3 Ubap2 Ubb Ube2c Ube2d2b Ube2f Ube2g1 Ube2k Ube2q2 Ube2z Ube3c Ube3d Ube4b Ubl3 Ubn2 Ubxn2a Uchl3 Uckl1 Ucp2 Ugcg Umad1 Unc45b Unc79
Unc93a2 Ung Upb1 Ush1c Usp10 Usp11 Usp16 Usp19 Usp21 Usp34 Usp4 Usp5 Usp9y Utf1 Vasp Vcf2 Vcp Vdr Vgll4 Virma Vma21 Vmn1r1 Vmn2r87 Vps33a Vps41
Vps51 Vsig1 Vwa3b Wdfy3 Wdr4 Wdr44 Wdr5 Wdr90 Wipf3 Wipi1 Wsb2 Xk Xpnpep1 Xpo6 Xpr1 Xrn2 Yap1 Yeats2 Yipf5 Yipf6 Yrdc Ythdf2 Ywhab Ywhaz Yy1
Yy2 Zbtb11 Zbtb32 Zc3h13 Zc3h7a Zcchc14 Zeb2 Zfand1 Zfand4 Zfp1003 Zfp106 Zfp12 Zfp120 Zfp184 Zfp207 Zfp260 Zfp266 Zfp287 Zfp386 Zfp395 Zfp407 Zfp442 Zfp512b Zfp536 Zfp574
Zfp599 Zfp61 Zfp663 Zfp691 Zfp7 Zfp750 Zfp809 Zfp951 Zfp971 Zfyve19 Zmiz2 Zmym3 Znrf3 Zscan5b Zswim4 Zwilch Zzz3
